Set: MP_ABNORMAL_THROAT_MORPHOLOGY
Species: Mus musculus
Database: MSigDB 2026.2.Mm, Mammalian Phenotype Ontology
Description: any structural anomaly in the anterior part of the neck, in front of the vertebral column comprising the pharynx and larynx
Exact source: MP:0010370

Members (7):
- Sall3 (spalt like transcription factor 3)
- Tshz1 (teashirt zinc finger family member 1)
- Gli3 (GLI-Kruppel family member GLI3)
- Foxc1 (forkhead box C1)
- Hoxa3 (homeobox A3)
- Sox2 (SRY (sex determining region Y)-box 2)
- Dsg3 (desmoglein 3)
